Organism: Sus scrofa
Source: Gene Ontology annotations
Aspect: biological process
Evidence codes: IEA electronic annotation

Genes annotated directly (1):
- CDC20B (cell division cycle 20B): involved in, IEA

Further genes annotated to more specific terms (4):
CEP152, CEP63, DEUP1, PLK4

GO term: de novo centriole assembly
Centriole assembly in which a centriole arises de novo, rather than by replication from an existing centriole. This process may occur via different mechanisms. Examples include the deuterosome pathway in multicilated epithelial animal cells and formation of centrioles during parthenogenesis in some insects.
Identifier: GO:0097742
Parent terms: is a centriole assembly
Child terms with annotated genes: de novo centriole assembly involved in multi-ciliated epithelial cell differentiation (4)
